Organism: Homo sapiens
Source: Enrichr library Allen Brain Atlas 10x scRNA 2021
Set type: marker genes of a cell type
Resource: https://portal.brain-map.org/

Up-regulated or higher (48):
RIN3, ARHGAP15, MBNL1, FMNL3, LOC105370359, CPED1, MED13L, MEF2A, PGM5P2, ZFHX3, ARHGAP22, SYNDIG1, ATM, USP53, LPCAT2, DOCK4, CYFIP1, ITPR2, RNASET2, SFMBT2, DLEU2, SRGAP2B, ALPK1, ANKRD44, PICALM,
FOXN3, ST6GAL1, MAP4K4, ZNF710, SLC9A9, ARHGAP24, LRMDA, ADAM28, ST6GALNAC3, SRGAP2, ATP8B4, DOCK2, BMP2K, AOAH, DIAPH2, PALD1, ABCC4, RASGEF1C, BHLHE41, IFNGR1, PLXDC2, NPL, LOC105377684

Down-regulated or lower (704):
AAK1, ACACA, ACBD6, ACSL4, ADGRB3, ADK, ADNP, AFTPH, AGFG1, AGO3, AGTPBP1, AHCYL2, AHI1, AIG1, AKAP9, AKT3, AMBRA1, ANK2, ANKH, ANKIB1, ANKRD10, ANKRD12, ANKRD17, ANKS1A, ANO10,
APBA1, APBA2, APC, APOO, APP, ARB2A, ARFGEF1, ARGLU1, ARHGAP21, ARHGAP32, ARHGAP35, ARID4A, ARID4B, ARIH1, ARL15, ARMC8, ARMH3, ARRB1, ASCC3, ASH1L, ASXL1, ATAD2B, ATE1, ATG7, ATP13A3,
ATP1B1, ATP2A2, ATP2B1, ATP2C1, ATP9B, ATR, ATRN, ATRX, ATXN1, ATXN10, ATXN2, ATXN7, ATXN7L1, AUH, AVL9, BABAM2, BAZ2B, BBS9, BCAS3, BCAT1, BCLAF1, BICRAL, BIRC6, BLTP1, BLTP3B,
BMPR2, BPTF, BRAF, BRD10, BRWD1, BTAF1, BTBD9, BTRC, C2CD5, CACNA1D, CACNB4, CACUL1, CADM2, CALM1, CALM2, CAMSAP2, CAMTA1, CAPZA1, CASD1, CASK, CBR4, CCDC7, CCDC88A, CCDC91, CCNI,
CCNY, CCSER1, CCSER2, CD46, CDC27, CDC42SE2, CDK13, CDKAL1, CELF1, CEP170, CEP192, CEP350, CEP85L, CERT1, CHCHD3, CHD2, CHD6, CHSY3, CIRBP, CKB, CLASP1, CLASP2, CLK1, CLTC, CNOT2,
CNOT4, CNOT6L, CNTNAP2, COA1, COG5, COP1, CPEB3, CREBBP, CRLF3, CSDE1, CSMD1, CSNK1A1, CSNK2A1, CSPP1, CSTF3, CTNNB1, CTTNBP2, CUL1, CUL3, DAAM1, DCAF5, DCAF6, DDX17, DDX5, DENND1A,
DENND4A, DENND4C, DHX9, DICER1, DLG2, DMTF1, DMXL1, DNAAF9, DNAJB6, DOP1A, DPYSL2, DST, DTNA, DTNB, DYM, DYRK1A, ECPAS, EEF1A1, EHBP1, EHMT1, EIF1, EIF4A2, EIF4G3, ELF2, ELP4,
EP300, EPB41L3, EPC1, ERBIN, ERC1, ERP44, ETNK1, EVI5, EVL, EWSR1, EXOC1, EXOC4, EXOC6, EXOC6B, FAF1, FAM135A, FAM13B, FAM168A, FAM193A, FAR1, FARS2, FBXL17, FBXL20, FBXO11, FBXW11,
FBXW7, FER, FMN1, FMNL2, FNBP1, FNBP4, FNDC3A, FNIP1, FNIP2, FOXJ3, FOXP1, FRYL, FTH1, FTO, FTX, FUS, GAPDH, GAPVD1, GATAD2B, GBF1, GCC2, GIGYF2, GIT2, GLCCI1, GLG1,
GLS, GNAS, GNB1, GOLGA4, GOLGB1, GOLM2, GPATCH2L, GPATCH8, GPBP1, GPHN, GPM6A, GRIA2, GRK3, GSK3B, HDAC8, HEATR5B, HECTD2, HELZ, HERC1, HERC2, HERC3, HERC4, HIPK3, HMBOX1, HMGN1,
HNRNPA2B1, HNRNPA3, HNRNPC, HNRNPD, HNRNPDL, HNRNPH1, HNRNPM, HOOK3, HP1BP3, HSP90AA1, IMMP2L, INO80D, INPP4A, INVS, ITCH, ITFG1, ITSN2, JAK1, JAK2, JARID2, JAZF1, JMJD1C, JPX, KANSL1L, KAT6A,
KATNBL1, KCNIP4, KCNMA1, KDM2A, KDM3B, KDM4C, KIAA0232, KIAA0319L, KIAA1328, KIDINS220, KIF5B, KLF12, KMT2C, KMT2E, KPNA1, KPNA4, KTN1, LARP4B, LCOR, LINC-PINT, LINGO1, LMBRD1, LMO7, LOC100133091, LOC100506990,
LOC102724356, LOC105376066, LOC105379072, LOC729732, LONP2, LRBA, LRP1, LRP1B, LRRC37A3, LRRC8D, LRRTM4, LSM14A, LUC7L3, LUZP1, MACF1, MACROD2, MAGI1, MAGI2, MAGI3, MAN1A2, MAP2K4, MAP2K5, MAP4, MAP4K3, MAP4K5,
MAPK1, MAPKAP1, MAPRE2, MARCHF6, MARCHF7, MARK3, MATR3, MBD5, MCF2L2, MCPH1, MED12L, MED13, MEG3, MEMO1, METTL15, MIR29B2CHG, MKLN1, MLLT10, MNAT1, MON2, MRTFA, MSH3, MSI2, MSRA, MT-ATP6,
MT-CO1, MT-CO2, MT-CO3, MT-CYB, MT-ND1, MT-ND4, MTDH, MTF2, MTMR3, MYO5A, MYO9A, N4BP2L2, NAP1L1, NAV2, NBAS, NBEA, NCOA1, NCOA2, NCOA7, NCOR1, NDFIP1, NEDD4L, NEMF, NEO1, NF1,
NFAT5, NIN, NKTR, NLK, NPAS3, NPIPB4, NPTN, NR3C2, NR6A1, NRDC, NRF1, NRG3, NRXN1, NSD1, NSD3, NSF, NSMCE2, NT5C2, NUCKS1, NUTM2B-AS1, OCIAD1, OGA, OGT, OSBPL1A, OSBPL3,
OSBPL6, OSBPL8, PACS1, PAFAH1B1, PAK1, PAPOLA, PARP8, PBRM1, PCCA, PCDH9, PCM1, PCMTD1, PCNX1, PCNX2, PDCD6IP, PDE4D, PDE8A, PDS5A, PDS5B, PHACTR1, PHACTR4, PHC2, PHC3, PHF14, PHF20L1,
PHF21A, PHF3, PHIP, PHKB, PHTF2, PIAS2, PIBF1, PIK3CA, PITPNC1, PJA2, PKD2, PLPP1, PNISR, POGZ, POU2F1, PPA2, PPP1CB, PPP1R12A, PPP1R12B, PPP2R5C, PPP2R5E, PPP3CA, PPP6R2, PPP6R3, PRDM2,
PRKACB, PRKCB, PRKDC, PRKN, PRRC2B, PRRC2C, PSMA3-AS1, PSMD1, PSME4, PSPC1, PTBP2, PTEN, PTK2, PTPRD, PUM1, PUM2, QSER1, QTMAN, R3HDM1, R3HDM2, RAB28, RAB2A, RAB3GAP1, RABEP1, RABGAP1,
RABGAP1L, RABGEF1, RAF1, RALGAPA1, RANBP9, RAP1GAP2, RAP1GDS1, RAPGEF2, RASA1, RASA2, RASAL2, RBFOX1, RBM25, RBM26, RBM33, RBM39, RBM5, RBM6, RBMS1, RELCH, REV3L, RFX3, RFX7, RHOT1, RIC1,
RICTOR, RLF, RNF145, RNF149, RNGTT, RNR2, ROCK2, RORA, RPL13, RPS24, RPS6KA2, RPS6KA3, RPS6KC1, RSF1, RSRC1, RTN3, RTN4, SAMD12, SARAF, SBF2, SCAF8, SCAPER, SCFD1, SCFD2, SCLT1,
SCMH1, SEC22A, SEC24B, SENP5, SENP6, SENP7, SEPTIN7, SESN1, SETBP1, SETD2, SETD5, SFPQ, SHPRH, SIK3, SIPA1L1, SIPA1L3, SLC23A2, SLC26A3, SLC2A13, SLC39A10, SLMAP, SLTM, SMA4, SMARCA2, SMC5,
SMCHD1, SMG1, SMURF1, SMYD3, SNAP25, SND1, SNRNP70, SNX14, SON, SOS1, SOS2, SPAG9, SPEN, SPG11, SPIDR, SPIN1, SPPL3, SREBF2, SRPK2, SRRM1, SRSF11, SRSF5, SRSF7, ST3GAL3, STAG2,
STAU2, STRBP, STRN3, STXBP5, SUPT3H, SUZ12, SUZ12P1, SYNE1, SYT1, TAF1, TAF15, TAF3, TANC2, TAOK1, TASOR2, TAX1BP1, TBCK, TBL1XR1, TCF4, TENM4, TFCP2, THADA, TIA1, TJP1, TLK1,
TM9SF3, TMBIM6, TMCC1, TMEM117, TMEM131, TMEM161B-DT, TNKS, TNKS2, TNRC6A, TNRC6B, TOP1, TPP2, TRA2A, TRAF3IP2-AS1, TRAK1, TRANK1, TRAPPC9, TRIM33, TRIM44, TRIO, TRIP12, TRPC4AP, TRPM7, TSC22D2, TTBK2,
TTC14, TTC17, TTC3, TUBA1B, TUT4, UBAC2, UBE2D3, UBE2E3, UBE2H, UBE2K, UBE3A, UBR1, UBR2, UBR3, UBR5, UBXN4, UGGT2, ULK2, ULK4, UMAD1, URI1, USO1, USP24, USP25, USP32,
USP34, USP47, USP9X, VPS13B, VPS13C, VPS13D, VPS41, VPS50, VPS8, VTI1A, WAC, WDFY3, WDPCP, WDR26, WDR7, WDR70, WNK1, WSB1, WWC2, WWOX, XKR6, XPO1, XPO6, XPR1, XRCC5,
XRN1, YLPM1, YTHDC2, YWHAH, ZC3H11A, ZCCHC7, ZDHHC14, ZDHHC21, ZEB1, ZFAND3, ZFC3H1, ZFR, ZFYVE16, ZMYM2, ZMYM4, ZMYND11, ZNF148, ZNF207, ZNF254, ZNF280D, ZNF292, ZNF33A, ZNF407, ZNF518A, ZNF638,
ZNF644, ZNF652, ZNF782, ZRANB2

Gene set: Human Micro L1-6 TYROBP CD74
